Organism: Homo sapiens
Source: Alliance of Genome Resources disease annotations
Evidence codes: IAGP association of genotype and phenotype

Associated genes (1):
- NUP88 (nucleoporin 88): implicated, IAGP

Disease: fetal akinesia deformation sequence syndrome 4
A fetal akinesia deformation sequence that has material basis in homozygous or compound heterozygous mutation in the NUP88 gene on chromosome 17p13.2.
Identifier: DOID:0111379
Synonyms: FADS4; fetal akinesia deformation sequence 4; NUP88-RELATED CONDITION
Parent terms: is a autosomal recessive disease; is a fetal akinesia deformation sequence syndrome
